Disease: peroxisome biogenesis disorder 1A
Species: Saccharomyces cerevisiae S288C
Database: Alliance of Genome Resources disease annotations
Description: A Zellweger syndrome that has material basis in homozygous or compound heterozygous mutation in the PEX1 gene on chromosome 7q21.
Identifier: DOID:0080476
Synonyms: PBD1A; peroxisome biogenesis disorder 1A (Zellweger)
Parent terms: is a Zellweger syndrome
Evidence codes: IEA electronic annotation

Associated genes (1):
- PEX1 (AAA family ATPase peroxin 1): implicated via orthology, IEA based on PEX1 (Hsa)
